Organism: Canis lupus familiaris
Source: Gene Ontology annotations
Aspect: molecular function
Evidence codes: IBA biological aspect of ancestor; IEA electronic annotation

Genes annotated directly (1):
- DUSP23 (dual specificity phosphatase 23): enables, IBA; IEA

Genes annotated directly: enables, IEA (68):
PTPRT, DUSP9, PTPN23, LOC100683481, DUSP14, PTPRC, DUSP21, PTPN2, PTPN9, DUSP22, PTPN1, PTPRZ1, A0A8I3NNM4, PTPN6, PTPN11, PTPRJ, PTPRM, PTPN7, PTPDC1, PTPN3, DUSP29, PTPRA, DUSP8, SSH3, CDKN3,
DUSP5, PTPRD, DUSP15, PTPRF, PTPN5, PTPRN, DUSP16, PTPN21, DUSP6, PTPN13, CDC14A, DUSP11, PTPRH, SSH2, PTPRE, PTPRV, A0A8I3PXN5, A0A8I3N0Q9, PTPRO, DUSP12, PTPRU, EPM2A, DUSP19, PTPN4, DUSP18,
PTPN20, CDC14B, DUSP4, PTPRQ, DUSP10, PTPRK, PTPRS, PTPRR, RNGTT, PTPMT1, SSH1, DUSP2, PTPN22, PTPN12, PTPN14, PTPRG, PTPRB, DUSP1

Genes annotated directly: enables, IEA; IBA (4):
- DUSP13B (dual specificity phosphatase 13B)
- DUSP26 (dual specificity phosphatase 26)
- DUSP3 (dual specificity phosphatase 3)
- STYXL2

GO term: protein tyrosine/serine/threonine phosphatase activity
Catalysis of the reactions: protein serine + H2O = protein serine + phosphate; protein threonine phosphate + H2O = protein threonine + phosphate; and protein tyrosine phosphate + H2O = protein tyrosine + phosphate.
Identifier: GO:0008138
Parent terms: is a phosphoprotein phosphatase activity
Child terms with annotated genes: JUN kinase phosphatase activity (1); MAP kinase tyrosine/serine/threonine phosphatase activity (12)
